Organism: Homo sapiens
Source: Harmonizome dataset Reactome Pathways 2024
Set type: pathway
Association: protein-pathway associations from curated pathways
Measurement: association by literature curation

Genes (27):
ACTN1, CASK, COL1A1, COL1A2, COL3A1, COL5A1, COL5A2, COL5A3, FGF2, FN1, ITGA2, ITGA6, ITGAV, ITGB1, ITGB3, ITGB4, ITGB5, PRKCA, SDC1, SDC2, SDC3, SDC4, TGFB1, THBS1, TNC,
TRAPPC4, VTN

Gene set: Syndecan interactions
Link: https://reactome.org/PathwayBrowser/#/R-HSA-3000170
